Organism: Homo sapiens
Source: ChEA3 tissue library, cervix
Content: genes co-expressed with the factor in samples of this tissue

Co-expressed genes (300):
GMPR, PRKD1, CAVIN4, KLKB1, WI2-1896O14.1, NEXN, TEK, NUDT10, RGS22, EFHC2, SLC51B, SPATA9, TNFSF11, ACOT1, TCEAL7, SPESP1, PDGFRL, SCN4B, CD72, ERICH6B, ZSCAN12P1, SERPINI2, RP11-546B8.5, RPL3P11, CR1L,
RGPD4, RPS18P1, ST13P11, RP11-262M14.2, CTD-2347I17.1, CCL3L1, RP11-319C21.1, RP11-699A7.1, TXNP7, TRAV12-3, OR6K4P, PPP1R12BP1, AC002486.2, HSPE1P18, AC073464.11, AK4P6, CYCSP20, LRTM2, RP11-883G10.1, RP11-560I19.2, CLPS, TRIM60, RP11-8P13.1, RPSAP1, SDHCP4,
HTR3E, LRRC37A14P, RP11-555K12.1, AP001258.5, CRYAB, TWF1P1, RP4-799P18.5, HSPD1P2, RPL31P7, RPL36AP45, ST13P19, GTF3AP2, RP11-759L5.2, AC097523.1, RPL23AP86, FAM204BP, CYP19A1, YES1P1, AC090286.2, HNRNPA1P21, RPL12P8, RP11-367G18.2, UBA52P8, ZNF334, CTD-2036J7.1,
HNRNPA3P10, FAT3, ITPRID1, ETV7, KLRF1, SCUBE2, RSAD2, HESX1, MFAP5, FABP3, UBL3, RNF144A, OLFML3, SAMTOR, AMOT, GPNMB, IL17RD, TCF4, RP13-582O9.6, ALDH1A2, PPIAP23, CXCR3, WDR86, TRGV5, CCDC178,
DOK5, PRLR, CDO1, RPL3P5, PTGDR, ZFYVE1, KCND2, CCL8, CPA6, LUM, TMEM200A, MYCT1, PLXDC2, PTN, CTHRC1, FAP, UBE2D1, BRINP1, CTSK, RNF11, DRAM1, STON1, RPS12P18, PAMR1, RGL1,
HEPH, SGIP1, CTSO, PCDHGA12, MMP2, TMEM35A, MRAS, RP11-703I16.3, RAB9B, RP13-565O16.2, EPS8, RPL30P12, GNG8, CCL11, CASP12, TMEM215, LOC100421166, MTCL3, ZNF502, PCDH18, C14orf132, STMN2, SPHKAP, HMSD, SELENOP,
GPR137B, PCDHGB7, GADD45G, NAP1L3, RRAGC, RP11-798K23.5, NLGN1, LRCH2, MFAP4, HOXD12, NATD1, DCN, GNA14, VAT1L, ARHGAP24, LRRC17, PTGFR, RP11-368M16.3, TRIM22, PURG, DPP4, RPL5P17, COL6A3, EMILIN1, KCNK2,
MGP, SERPING1, TMEM132D, RPL23AP59, SPON2, COL14A1, SNX9, RSPO1, KRTAP1-5, RXFP1, CNRIP1, AP1S2, RPL5P22, ZC2HC1A, ASTN1, EDA2R, METTL24, XG, CAMK2D, ZNF454, PCDHGB4, ALDH1A1, PCDHA6, MICOS10-NBL1, CNTNAP3P1,
MAP1A, NCF1B, RPL21P110, TMSB15A, PACRG, ACSS3, FNDC4, TBC1D3E, TMEM252, GREM1, SYT11, MAGED4, PLPP4, PCDHB5, PCDHGA3, SERINC1, FEZ1, DEFB1, AKAP19, SFRP1, OSCAR, UBTD2, TXNP4, SNAP91, CORO2B,
LL0XNC01-240C2.1, DCAF12L2, CERT1, PTMAP8, NDN, ABCA6, C1S, FIBIN, FAM162B, COL24A1, WBP1L, PCDHGA11, RBMXP4, ABCA9, PRSS35, WNT2, HSPB2-C11orf52, MAGED4B, ADCY8, PRKAR2B, CALD1, CEMIP, CYBRD1, PNMA8B, NTAN1,
CATSPERT, CDH13, SLC40A1, ATP5PBP5, NEFM, HOXD13, PKD2, MDK, PTGER2, TCEAL2, PDGFD, PKIG, RPL21P50, EIF4A1P13, KLHL7, ASCL2, ST8SIA2, CLDN11, TENM4, H2BW2, COL21A1, RPL23AP38, PRRX1, PCDHB3, MOXD1,
MDFIC, RND3, TMEM204, DIXDC1, TXNP3, SWT1, CPXM1, RPL7P23, AC091654.7, MAGEH1, MAN1A1, SKP1P1, GTF2A1L, THY1, NR0B1, HYDIN2, ANGPTL2, TMEFF1, C8orf48, SERPINF1, MAF, TMOD1, EFEMP2, DNAI3, RP11-91P24.1

Transcription factor: ZNF501 (zinc finger protein 501)
